Set: NO Effect on Vasodilation and Vasoconstriction
Species: Homo sapiens
Database: Enrichr library Elsevier Pathway Collection
Set type: genes taking part in a curated pathway
Resource: http://www.transgene.ru/disease-pathways/

Genes (16):
RGS2, MYLK, ITPR1, MYL9, GNAI1, GNAO1, HTR1B, GNAS, HTR1D, GNAI3, PLCB2, RASGRF1, GNAI2, HRH2, RHOA, ROCK1
